Gene list: GOBP_REGULATION_OF_CELL_CELL_ADHESION_MEDIATED_BY_CADHERIN
Species: Homo sapiens
Database: MSigDB 2026.2.Hs, GO biological process
Description: regulation of cell-cell adhesion mediated by cadherin
Exact source: GO:2000047

Members (20):
TJP1, PPM1F, FOXA2, ADAM19, DENND6A, MAD2L2, TGFB1, SERPINF2, VEGFA, FOXA1, NOTCH1, NEXMIF, AFDN, PLG, EPCAM, BMP6, RGCC, NOTCH4, PTPRU, SMAD7
